Organism: Caenorhabditis elegans
Source: WormEnrichr library GO Biological Process GeneRIF
Set type: genes linked to the term through PubMed papers that mention both

Genes (61):
age-1, aip-1, apy-1, aqp-1, asm-3, atg-18, cku-70, cmk-1, crh-1, csr-1, cul-4, daf-16, daf-18, daf-2, daf-28, ddb-1, ddl-1, ddl-2, dhs-16, eat-2, ets-4, ftn-1, gcy-35, hel-1, hif-1,
hpl-2, hsf-1, ida-1, ins-1, ins-17, ins-18, ire-1, klo-1, klo-2, lin-14, lin-35, lin-4, mbk-1, mut-16, nhr-49, nhr-69, nhr-8, npr-1, ocr-2, oga-1, ogt-1, osm-9, pha-4, pmk-1, rict-1,
rsks-1, sgk-1, skn-1, smk-1, srh-234, tatn-1, utx-1, vab-1, vhl-1, wdr-23, wwp-1

Gene set: regulation of insulin receptor signaling pathway (GO:0046626)
